GO term: L-amino-acid oxidase activity
Species: Danio rerio
Database: Gene Ontology annotations
Description: Catalysis of the reaction: an L-alpha-amino acid + H2O + O2 = a 2-oxocarboxylate + H2O2 + NH4+.
Identifier: GO:0001716
Parent terms: is a primary methylamine oxidase activity
Aspect: molecular function
Evidence codes: IEA electronic annotation

Genes annotated directly (1):
- il4i1 (interleukin 4 induced 1): enables, IEA
